GO term: protein transport within extracellular region
Species: Canis lupus familiaris
Database: Gene Ontology annotations
Description: The directed movement of proteins in the extracellular region, by means of some agent such as a transporter or pore.
Identifier: GO:0071693
Parent terms: is a protein transport; is a establishment of protein localization to extracellular region; is a protein localization to extracellular region
Aspect: biological process
Evidence codes: IEA electronic annotation

Genes annotated directly (1):
- AFM (afamin): involved in, IEA
